# TRIGLYCERIDE LEVELS IN HIV INFECTION

Organism: Homo sapiens
Source: Enrichr library GWAS Catalog 2025
Set type: genes mapped to variants associated with a trait
Resource: https://www.ebi.ac.uk/gwas

Genes (70):
- SMARCE1 (SWI/SNF related BAF chromatin remodeling complex subunit E1)
- PTPRD (protein tyrosine phosphatase receptor type D)
- MTHFSD (methenyltetrahydrofolate synthetase domain containing)
- CLGN (calmegin)
- TRIB1 (tribbles pseudokinase 1)
- PIEZO1 (piezo type mechanosensitive ion channel component 1 (Er blood group))
- MGMT (O-6-methylguanine-DNA methyltransferase)
- TM4SF20 (transmembrane 4 L six family member 20)
- CPA6 (carboxypeptidase A6)
- GPR156 (G protein-coupled receptor 156)
- L3MBTL3 (L3MBTL histone methyl-lysine binding protein 3)
- CFAP77 (cilia and flagella associated protein 77)
- TMEM244 (transmembrane protein 244)
- NAALADL2 (N-acetylated alpha-linked acidic dipeptidase like 2)
- SORCS2 (sortilin related VPS10 domain containing receptor 2)
- ETS1 (ETS proto-oncogene 1, transcription factor)
- LPL (lipoprotein lipase)
- SMOX (spermine oxidase)
- LIPC (lipase C, hepatic type)
- CCDC171 (coiled-coil domain containing 171)
- ZPR1 (ZPR1 zinc finger)
- TLR4 (toll like receptor 4)
- FAM13C (family with sequence similarity 13 member C)
- NELL1 (neural EGFL like 1)
- NYAP2 (neuronal tyrosine-phosphorylated phosphoinositide-3-kinase adaptor 2)
- APOA5 (apolipoprotein A5)
- BRINP1 (BMP/retinoic acid inducible neural specific 1)
- FAT4 (FAT atypical cadherin 4)
- PRKN (parkin RBR E3 ubiquitin protein ligase)
- NLGN1 (neuroligin 1)
- CCR7 (C-C motif chemokine receptor 7)
- KCTD8 (potassium channel tetramerization domain containing 8)
- MME (membrane metalloendopeptidase)
- PKD1L3 (polycystin 1 like 3, transient receptor potential channel interacting)
- COL13A1 (collagen type XIII alpha 1 chain)
- ANKRD50 (ankyrin repeat domain 50)
- EMID1 (EMI domain containing 1)
- DOCK10 (dedicator of cytokinesis 10)
- DOCK7 (dedicator of cytokinesis 7)
- RNF24 (ring finger protein 24)
- PLPPR1 (phospholipid phosphatase related 1)
- PIWIL1 (piwi like RNA-mediated gene silencing 1)
- ARL4A (ARF like GTPase 4A)
- CPN2 (carboxypeptidase N subunit 2)
- SNX13 (sorting nexin 13)
- CCL8 (C-C motif chemokine ligand 8)
- CYP2C8 (cytochrome P450 family 2 subfamily C member 8)
- FAT1 (FAT atypical cadherin 1)
- ULK4 (unc-51 like kinase 4)
- TSPAN11 (tetraspanin 11)
- SLC18A1 (solute carrier family 18 member A1)
- APOE (apolipoprotein E)
- RESP18 (regulated endocrine specific protein 18)
- GPR149 (G protein-coupled receptor 149)
- CAMK1D (calcium/calmodulin dependent protein kinase ID)
- SH3BP4 (SH3 domain binding protein 4)
- SLC39A11 (solute carrier family 39 member 11)
- RBM47 (RNA binding motif protein 47)
- ETV1 (ETS variant transcription factor 1)
- BCL11B (BCL11 transcription factor B)
- SLC24A4 (solute carrier family 24 member 4)
- SBK1 (SH3 domain binding kinase 1)
- CCL11 (C-C motif chemokine ligand 11)
- UBE2Q2 (ubiquitin conjugating enzyme E2 Q2)
- BSDC1 (BSD domain containing 1)
- AGBL1 (AGBL carboxypeptidase 1)
- PAPOLA (poly(A) polymerase alpha)
- ACSM6 (acyl-CoA synthetase medium chain family member 6)
- XPO6 (exportin 6)
- DNPEP (aspartyl aminopeptidase)
